Transcription factor: POU3F2 (POU class 3 homeobox 2)
Species: Homo sapiens
Database: DoRothEA, low-confidence levels D and E
Confidence scale: A (highest, curated) to E (lowest, predicted from motifs or co-expression)

Confidence D, negative mode of regulation (1):
- PDE5A (phosphodiesterase 5A)

Confidence D, positive mode of regulation (15):
AVP, CDH13, DDC, FABP7, FOXP2, GNRH1, GRM5, IFNAR1, KCNN3, MITF, NKX2-1, NTRK3, OXT, PAX3, TYRP1
